Organism: Homo sapiens
Source: Enrichr library HMDB Metabolites
Set type: enzymes and proteins linked to a metabolite
Resource: http://www.hmdb.ca/downloads

Genes (173):
CDO1, MTHFD1, CYBA, HTATIP2, GAPDHS, RDH14, DECR2, ALDH1L1, CYP3A7, IYD, DUOX2, PTGR2, CYP4Z1, ALDH9A1, MTHFD1L, DKFZP686B0215, NOX4, H6PD, CYP1B1, ADH5, FMO4, NCF2, CBR3, FMO6P, FDXR,
NUDT7, CYP4F2, CYP4A22, KDSR, MTRR, ALDH1B1, AKR1C1, CYP2J2, GLRX, NSDHL, ALDH1A3, CYP4F3, CYP27B1, ALDH2, DPYD, AKR1C3, GMPR, PTGR1, CYP2R1, CYP8B1, ME2, CYP2A7, HSD11B2, CYP2C18, FMO1,
AKR1C4, AKR1C2, BLVRA, RDH10, NOS3, TXNRD1, ALDH1L2, TXNRD2, DUOX1, PYCR2, CYP1A2, NQO1, TXNRD3, MSMO1, CYP7A1, ALDH3A2, NCF1, HSD3B1, ME1, ZNF554, GLUD1, DHCR24, HSD3B2, DHDH, RDH11,
CYP2B6, CYP39A1, FAR2, ALDH3B2, IDH1, NCF1C, AKR1D1, MECR, ADH1A, CYP4A11, CBR1, BLVRB, GFUS, ADH1B, HMGCR, NOX5, MTHFR, CYP21A2, NNT, CYP4B1, HMOX1, SC5D, CYP19A1, AASDHPPT, FAR1,
ALDH3B1, CYBB, PGD, RDH12, G6PD, NCF4, CYP3A4, SPR, NOS2, HSD17B2, CYP2C19, DECR1, CYP2S1, GMPR2, CYP2A13, RAC2, ME3, FMO5, HSD17B7, CYP51A1, CYP27A1, CYP1A1, GSR, FASN, CRYZ,
CYP24A1, CYP3A5, HSD17B3, DHRS4, GLUD2, CYP46A1, FDFT1, CYP2C8, IDH2, ALDH4A1, ADH7, CYP7B1, CYP2A6, ADH1C, DHFR, AKR1B1, FMO3, CYP4X1, CYP3A43, HSD17B8, AKR1A1, DHRS9, ALDH7A1, CYP2C9, GRHPR,
HSD11B1, NOXA1, DCXR, ALDH18A1, RDH8, POR, HSD17B1, KMO, CYP2F1, FMO2, CYP2D6, NOX3, QDPR, PYCR1, TM7SF2, CYP2E1, GAPDH, PECR, DHRS3, AASS, CYP17A1, DHCR7, NOS1

Gene set: NADPH (HMDB00221)
